# synaptic vesicle transport

Organism: Drosophila melanogaster
Source: Gene Ontology annotations
Aspect: biological process
Evidence codes: IBA biological aspect of ancestor; IDA direct assay; IEA electronic annotation; IGI genetic interaction; IMP mutant phenotype; IPI physical interaction; TAS traceable author statement

The directed movement of synaptic vesicles.

Genes annotated directly (15):
- AP-2alpha (Adaptor Protein complex 2, alpha subunit): involved in, TAS PMID:11697879
- Blos1 (Biogenesis of lysosome-related organelles complex 1, subunit 1): involved in, IMP PMID:25568125
- DCTN1-p150 (Dynactin 1, p150 subunit): involved in, IGI with Khc PMID:22542187
- htt (huntingtin): involved in, IMP PMID:23032403; IBA
- Khc (Kinesin heavy chain): involved in, IGI with DCTN1-p150 PMID:22542187; IBA; IEA
- lap (like-AP180): involved in, IMP PMID:24456281; IPI with Csp PMID:24456281; IPI with Syt1 PMID:24456281; IPI with nSyb PMID:24456281; 1 more
- nonC (no-on-and-no-off transient C): involved in, IDA PMID:20826458
- Rop (Ras opposite): involved in, TAS PMID:12667755
- sesB (stress-sensitive B): involved in, IDA PMID:15281071
- shi (shibire): involved in, IDA PMID:21106824
- Snap25 (Synaptosomal-associated protein 25kDa): involved in, IDA PMID:19706552
- stnA (stoned A): involved in, IMP PMID:10407025
- stnB (stoned B): involved in, IMP PMID:10407025
- Syngr (Synaptogyrin): involved in, IGI with shi PMID:23238721; IMP PMID:23238721
- unc-104 (uncoordinated-104): involved in, IMP PMID:17643120

Genes annotated directly: involved in, IBA (4):
- CG13531 (uncharacterized protein)
- Snapin (SNAP associated protein)
- Cdk5 (Cyclin-dependent kinase 5)
- veli (veli)

Further genes annotated to more specific terms (5):
Aplip1, Liprin-alpha, g, Blos3, Fmr1

Identifier: GO:0048489
Parent terms: is a transport; is a cellular process; is a establishment of vesicle localization; is a synaptic vesicle localization
Child terms with annotated genes: synaptic vesicle budding (3); synaptic vesicle cytoskeletal transport (6)
